PITX2 (paired like homeodomain 2)
Homo sapiens, ChEA3 tissue library, hematopoietic

Content: genes co-expressed with the factor in samples of this tissue

Co-expressed genes (300):
GJA1, GATA6, MYL7, BAMBI, TENM3, COL5A2, HAPLN1, KRT16P2, NKX1-2, SLCO2A1, KRT16P1, SOX17, KRT16P3, SALL1, COL11A1, LIN28A, DIO3, OR7E101P, NTS, CLDN6, EVX1, PODXL, HAND1, COL4A1, OR5H5P,
HAS2, IRS4, FTH1P2, FLRT3, HSPB8, WLS, RPRM, FIBIN, MATN3, ANKRD1, FBN2, DKK3, CALD1, ACTC1, KRT8, ARHGAP40, SPRY4, PRTG, ZIC3, SFRP2, LYPD6, BMP4, SP6, NUAK1, AMOTL2,
CAP2, ISM1, SP5, SERPINH1, ADAMTS12, CST1, APLNR, CST2, EFS, ITGAV, COL4A2, ITLN2, KRT18, FSTL1, LYPD1, ATP12A, NES, CDH11, SHISA6, FTH1P15, CDH2, BOK, LHX1, C11orf87, SULF1,
KITLG, GRP, LRRN1, TRPC4, COL26A1, TBXT, SOX9, MMP14, COL4A6, SYTL5, GPR37, TPM1, CER1, OLFML3, TNFRSF12A, ITGB1, P3H2, SNX7, ARMCX2, PPP1R3C, TEAD2, CRIPTO, TEAD1, NLGN4X, EVA1A,
RP11-359E7.3, SEPTIN10, FERMT2, MYL9, TRABD2B, CHSY3, MAGEB17, KRTAP1-1, RHOBTB3, CCKBR, COL5A1, GATA4, BMP2, CDX2, PEG10, MFGE8, KRT16, FN1, CALCR, ID4, ANTXR1, TNC, FZD7, CFC1B, GSC,
GLI3, ALPK3, MYO1B, SPARC, INHBA, TMEM47, ITGB5, TAGLN, LEFTY1, DAG1, KRT34, FBXL7, BDNF, PCDH18, LOX, NNMT, STC2, CST4, CNTNAP2, RSPO2, SMAD6, PEA15, DCN, SMARCA1, FSCN1,
MEDAG, CAVIN3, CCN1, LIN28B, GPRC5B, IFNWP19, NGF, CLIC4, EXT1, RASD2, RAB23, ELN, CNN3, HTRA1, ACTA2, SLC7A8, JPH2, GNG12, FREM2, CDR1, EFEMP2, HSPB2, TRNP1, FOXD1, ARSJ,
KCNMA1, SLC1A1, SLC39A2, ANO4, FLNC, PDGFRB, EPHA2, RGS4, HOXC10, KRTAP1-5, LEFTY2, C5orf46, MYOCD, SIPA1L2, COL13A1, SERPINE2, SH3PXD2B, COPZ2, MMP2, PARVA, TUBB2B, PCBP4, NQO1, EXTL1, SDC2,
RSPO3, DAB2IP, MSX2, SERPINE1, PDLIM4, PRR9, IRX2-DT, MXRA8, PRSS23, CD151, GPC1, FBN3, AC004231.7, ADAMTS1, PPIC, VANGL2, PERP, FNDC4, IGF2BP1, CTD-2537I9.19, FKBP10, IGFBP6, CD276, GAS6, CA12,
SNPH, MYO3A, IRS1, PTX3, PFN2, IGFBP7, OPCML, FZD8, WNT5A, RCN3, IGFBP3, FLG, LIF, OLFM2, GRID2, ENAH, ERRFI1, CACNA2D2, WNT5B, FRMD6, GPC4, CGNL1, AFDN, LMOD1, PCGF2,
MAP1B, GPC6, CDC42EP5, RBM24, KB-1269D1.8, EDIL3, CHPF, FBLN2, PRSS35, RP11-40A7.2, FAT1, ADRA2C, SIX2, PCDH10, PMP22, HCN4, TGFBI, CEP170B, PRRX2, LAMA1, ADAM12, LAMC1, AMIGO2, GPX8, RGMB,
SYDE1, FAP, LRIG3, C8orf48, RCN1, KIRREL1, ANXA2, FGF19, TPM2, RAI14, SHISA3, KLHL4, ADGRL2, KISS1, RCOR2, KRT33B, CTHRC1, FLT1, NRG1, PTPN21, MMP15, VEGFC, LUM, VSTM2B, FIGNL2
